Organism: Homo sapiens
Source: miEAA, GO Annotations indirect mature

microRNAs (103):
hsa-miR-8089, hsa-miR-188-3p, hsa-miR-216a-5p, hsa-miR-3156-3p, hsa-miR-3657, hsa-miR-1260b, hsa-miR-374b-5p, hsa-miR-16-5p, hsa-miR-29b-3p, hsa-miR-4672, hsa-miR-1295b-5p, hsa-miR-6513-3p, hsa-miR-335-5p, hsa-miR-4518, hsa-miR-571, hsa-miR-7161-3p, hsa-miR-4669, hsa-miR-6747-3p, hsa-miR-1260a, hsa-miR-4524b-5p, hsa-miR-660-3p, hsa-miR-8485, hsa-miR-34a-5p, hsa-miR-3691-3p, hsa-miR-4789-3p,
hsa-miR-6830-3p, hsa-miR-7113-5p, hsa-miR-1-3p, hsa-miR-1224-3p, hsa-miR-1266-5p, hsa-miR-6727-3p, hsa-miR-1976, hsa-miR-4692, hsa-miR-1912-3p, hsa-miR-504-3p, hsa-miR-3678-3p, hsa-miR-500a-5p, hsa-miR-4273, hsa-miR-4255, hsa-miR-4298, hsa-miR-1305, hsa-miR-106b-5p, hsa-miR-125a-5p, hsa-miR-4742-5p, hsa-miR-7156-5p, hsa-miR-592, hsa-miR-1225-5p, hsa-miR-654-5p, hsa-miR-4648, hsa-miR-92b-3p,
hsa-miR-541-3p, hsa-miR-2117, hsa-miR-6730-3p, hsa-miR-107, hsa-miR-6838-5p, hsa-miR-501-5p, hsa-miR-15b-5p, hsa-miR-6758-3p, hsa-miR-6715b-5p, hsa-miR-125b-5p, hsa-miR-6837-5p, hsa-miR-646, hsa-miR-6769a-5p, hsa-miR-7108-5p, hsa-miR-374a-5p, hsa-miR-4711-3p, hsa-miR-1229-5p, hsa-miR-15a-5p, hsa-miR-503-3p, hsa-miR-4524a-5p, hsa-miR-4514, hsa-miR-4289, hsa-miR-424-5p, hsa-miR-216b-5p, hsa-miR-2467-3p,
hsa-miR-5087, hsa-miR-1302, hsa-miR-103a-3p, hsa-miR-581, hsa-miR-6805-5p, hsa-miR-3121-5p, hsa-miR-4722-3p, hsa-miR-5582-5p, hsa-miR-1306-5p, hsa-miR-511-5p, hsa-miR-6798-5p, hsa-miR-4474-3p, hsa-miR-503-5p, hsa-miR-6769b-5p, hsa-miR-6846-5p, hsa-miR-4482-5p, hsa-miR-4685-5p, hsa-miR-4283, hsa-miR-497-5p, hsa-miR-6768-5p, hsa-miR-3130-5p, hsa-miR-195-5p, hsa-miR-206, hsa-miR-4269, hsa-miR-92a-2-5p,
hsa-miR-26b-5p, hsa-miR-3664-3p, hsa-miR-6848-5p

microRNA set: NADPH regeneration (GO:0006740)
